Organism: Homo sapiens
Source: Enrichr library Rummagene signatures
Set type: gene sets mined from supplementary tables of open-access papers
Resource: https://rummagene.com/

Labelled down (11):
- SLC16A1 (solute carrier family 16 member 1)
- CIB1 (calcium and integrin binding 1)
- NAPG (NSF attachment protein gamma)
- FTMT (ferritin mitochondrial)
- STC1 (stanniocalcin 1)
- CHP1 (calcineurin like EF-hand protein 1)
- ATP2B4 (ATPase plasma membrane Ca2+ transporting 4)
- IGF2R (insulin like growth factor 2 receptor)
- RAB25 (RAB25, member RAS oncogene family)
- LRRC8C (leucine rich repeat containing 8 VRAC subunit C)
- SAR1A (secretion associated Ras related GTPase 1A)

Set: PMC6825138-41598 2019 52063 MOESM1 ESM.xlsx-10 STRING BP Down-Gene Names 2
Study: PMC6825138
